Organism: Schizosaccharomyces pombe
Source: Gene Ontology annotations
Aspect: molecular function
Evidence codes: IBA biological aspect of ancestor; IDA direct assay

Genes annotated directly (1):
- gcd1 (glucose-6-phosphate 1-dehydrogenase): enables, IDA PMID:28667014; IBA

GO term: glucose 1-dehydrogenase (NADP+) activity
Catalysis of the reaction: D-glucose + NADP+ = D-glucono-1,5-lactone + NADPH.
Identifier: GO:0047935
Parent terms: is a glucose 1-dehydrogenase [NAD(P)+] activity
